Set: PMC5553745-13148 2017 381 MOESM1 ESM.xlsx-Table S3-Table S3 Differentially Methylated DM Genes In SN Vs NN Group DMPK
Species: Homo sapiens
Database: Enrichr library Rummagene kinases
Study: PMC5553745
Set type: gene sets mined from supplementary tables of open-access papers
Resource: https://rummagene.com/

Genes (67):
BARD1 LIG1 FBXL6 CGB7 SLC37A1 CGB1 IRF2BP1 EML3 ZNF830 TAX1BP3 CHFR CARF RAD18 ZNF605 DCBLD2 MCHR1 MARK4 LHB AKAP5 VN1R3 USP7 DCUN1D5 AK1 PAK2 TUBGCP6
AGPAT4 RYR3 ENO1 NTF4 CFL2 LONRF1 PCDHA7 LVRN ESYT2 RNASE9 RGSL1 ZSWIM9 DISC1 NDUFAF1 CGB3 GEMIN7 BST1 FAAP20 CDC40 FAS VN1R2 CNDP2 GNAT2 SACS TRNAU1AP
CGB5 POMP SPATA2L CGB8 DPH7 RGS10 ZNF608 RBBP8NL CGB2 ZNF212 SNRPF DHRS7B SVEP1 PPP1R16A PCDHA9 HAPLN4 EMC6
